Fetal Development-L2-Cerebellum-Unipolar Brush Cells
Homo sapiens, Enrichr library Azimuth 2023

Set type: marker genes of a cell type
Resource: https://azimuth.hubmapconsortium.org/

Genes (9):
PCDH9, NLGN1, UNC5C, ADGRL3, LRP1B, NRXN1, GRIA2, STXBP5L, CCSER1
